microtubule motor activity
Rattus norvegicus, Gene Ontology annotations

A motor activity that generates movement along a microtubule, driven by ATP hydrolysis.

Identifier: GO:0003777
Synonyms: ATP-dependent microtubule motor activity
Parent terms: is a cytoskeletal motor activity; is a polypeptide conformation or assembly isomerase activity; is a ATP-dependent activity
Child terms with annotated genes: minus-end-directed microtubule motor activity (17); plus-end-directed microtubule motor activity (16)
Aspect: molecular function
Evidence codes: IBA biological aspect of ancestor; IDA direct assay; IEA electronic annotation; ISO sequence orthology; ISS sequence or structural similarity; TAS traceable author statement

Genes annotated directly (9):
- Kif1b (kinesin family member 1B): enables, IDA PMID:19744141; IEA
- Dync1i1 (dynein cytoplasmic 1 intermediate chain 1): enables, IDA PMID:14985359
- Stard9 (StAR-related lipid transfer domain containing 9): enables, IEA; IBA; ISO
- Kif5a (kinesin family member 5A): enables, TAS PMID:14600269; IEA; ISS; ISO
- Klc3 (kinesin light chain 3): enables, TAS PMID:11319135
- Dnah8 (dynein, axonemal, heavy chain 8): enables, ISO
- Kif5b (kinesin family member 5B): enables, IDA PMID:14985359; IEA; ISO
- Dnah5 (dynein, axonemal, heavy chain 5): enables, ISO
- Kif24 (kinesin family member 24): enables, IEA; IBA; ISO

Genes annotated directly: enables, IEA (15):
Kif11, Kif13b, Kif16b, Kif18a, Kif18b, Kif19b, Kif1a, Kif1c, Kif20a, Kif26b, Kif3b, Kif5c, Kif9, Kifc2, Kifc3

Genes annotated directly: enables, IEA; IBA (18):
Kif20b, Kif4a, Kif23, Kif15, Kif27, Kif12, Kif2b, Kif2c, Kif19, Kif3c, Kif6, Kif14, Kifc1, Kif21b, Kif21a, Kif28, Kif22, Kif2a

Genes annotated directly: enables, IEA; ISO (6):
Cenpe, Dnai2, Kif13a, Kif17, Kif3a, Kif7

Shown not to apply (1):
- Kif26a (kinesin family member 26A): enables, ISO

Further genes annotated to more specific terms (14):
- Dnah1 (dynein, axonemal, heavy chain 1)
- Dnah10 (dynein, axonemal, heavy chain 10)
- Dnah11 (dynein, axonemal, heavy chain 11)
- Dnah12 (dynein, axonemal, heavy chain 12)
- Dnah14 (dynein axonemal heavy chain 14)
- Dnah17 (dynein, axonemal, heavy chain 17)
- Dnah2 (dynein, axonemal, heavy chain 2)
- Dnah3 (dynein, axonemal, heavy chain 3)
- Dnah6 (dynein, axonemal, heavy chain 6)
- Dnah7 (dynein, axonemal, heavy chain 7)
- Dnah9 (dynein, axonemal, heavy chain 9)
- Dnhd1 (dynein heavy chain domain 1)
- Dync1h1 (dynein cytoplasmic 1 heavy chain 1)
- Dync2h1 (dynein cytoplasmic 2 heavy chain 1)
